Disease: autosomal dominant macrothrombocytopenia
Species: Homo sapiens
Database: GenCC gene-disease validity submissions
Identifier: MONDO:0015372

Genes (11):
- GP1BA (glycoprotein Ib platelet subunit alpha): supportive (autosomal dominant, Orphanet) PMID:21933849
- ITGA2B (integrin subunit alpha 2b): supportive (autosomal dominant, Orphanet) PMID:21454453
- ITGB3 (integrin subunit beta 3): supportive (autosomal dominant, Orphanet) PMID:18065693 PMID:19336737
- TRPM7 (transient receptor potential cation channel subfamily M member 7): supportive (autosomal dominant, Orphanet) PMID:27020697
- GP1BB (glycoprotein Ib platelet subunit beta): supportive (autosomal dominant, Orphanet) PMID:28064200; strong (autosomal dominant, PanelApp Australia) PMID:1730088 PMID:8703016
- TUBA4A (tubulin alpha 4a): limited (autosomal dominant, ClinGen) PMID:25374358 PMID:30760556
- GFI1B (growth factor independent 1B transcriptional repressor): supportive (autosomal dominant, Orphanet) PMID:23927492
- TUBB1 (tubulin beta 1 class VI): supportive (autosomal dominant, Orphanet) PMID:18849486
- TUBA8 (tubulin alpha 8): supportive (autosomal dominant, Orphanet) PMID:34704371
- ACTN1 (actinin alpha 1): supportive (autosomal dominant, Orphanet) PMID:23434115
- TPM4 (tropomyosin 4): supportive (autosomal dominant, Orphanet) PMID:28134622
